ANK3 (Homo sapiens): relations recorded in curated interaction databases

ANK3 interacts with ABR (BioGRID) [PMID 34079125]; ABTB2 (BioGRID) [PMID 33961781]; AGR2 (BioGRID) [PMID 30575818]; AGRN (BioGRID) [PMID 29872149]; AJUBA (BioGRID) [PMID 33961781]; ANKRD28 (BioGRID) [PMID 34079125]; AP3B1 (IntAct/DIP) [PMID 19934039]; ARF6 (BioGRID) [PMID 35844135]; ARHGAP21 (BioGRID) [PMID 34079125]; ARHGAP22 (IntAct/BioGRID) [PMID 28514442, 33961781]; ARL14 (BioGRID) [PMID 35844135]; ARVCF (BioGRID) [PMID 34079125]; ATG16L1 (BioGRID) [PMID 37689310]; ATP2B1 (BioGRID) [PMID 34079125]; BAP1 (BioGRID) [PMID 35446349]; BCR (BioGRID) [PMID 34079125]; BSND (BioGRID) [PMID 33961781]; BTF3 (BioGRID) [PMID 33961781, 34079125]; C11orf52 (BioGRID) [PMID 34079125]; CAV1 (BioGRID) [PMID 34079125]; CCDC6 (BioGRID) [PMID 32062451]; CCNF (BioGRID) [PMID 36114006]; CCT3 (IntAct/BioGRID) [PMID 30021884]; CDC42 (BioGRID) [PMID 31871319]; CDH1 (BioGRID) [PMID 25468996].
ANK3 interacts with CEP152 (BioGRID) [PMID 34079125]; CFAP184 (BioGRID) [PMID 33961781]; CFTR (IntAct) [PMID 36012204]; CHL1 (IntAct/BioGRID) [PMID 28514442, 33961781]; CTDSPL (IntAct/BioGRID) [PMID 27880917]; CTNNA1 (BioGRID) [PMID 34079125, 37381005]; CTNNB1 (BioGRID) [PMID 34079125]; CTNND1 (BioGRID) [PMID 34079125]; CUL3 (BioGRID) [PMID 35563538]; CUL4A (BioGRID) [PMID 32235678]; DDA1 (BioGRID) [PMID 37689310]; DIRAS3 (BioGRID) [PMID 34079125]; DISC1 (IntAct) [PMID 31413325]; DLG5 (BioGRID) [PMID 34079125]; DNAJC5 (BioGRID) [PMID 33957083]; DOCK7 (BioGRID) [PMID 34079125]; DOK4 (IntAct/BioGRID) [PMID 26186194, 28514442, 33961781]; DTNA (BioGRID) [PMID 34079125]; E2F4 (BioGRID) [PMID 35253629]; EBAG9 (BioGRID) [PMID 34079125]; EGFR (IntAct/BioGRID) [PMID 35384245]; EIF3F (BioGRID) [PMID 34079125]; EPB41L4A (BioGRID) [PMID 34079125]; EPHB2 (IntAct/BioGRID) [PMID 35384245]; EPS15L1 (IntAct/BioGRID) [PMID 27173435].
ANK3 interacts with EZR (IntAct/BioGRID) [PMID 29568061, 34079125]; FADD (HPRD) [PMID 14694156]; FARP1 (BioGRID) [PMID 34079125]; FAS (HPRD) [PMID 14694156]; FCHO2 (BioGRID) [PMID 34079125]; FEZ1 (IntAct/BioGRID) [PMID 28514442, 33961781]; FGF12 (BioGRID) [PMID 33961781]; FGFR1 (IntAct/BioGRID) [PMID 35384245]; FLNC (IntAct/BioGRID) [PMID 21223964]; FLOT1 (BioGRID) [PMID 34079125]; GABARAP (BioGRID) [PMID 29867141]; GABARAPL1 (BioGRID) [PMID 29867141]; GJA1 (BioGRID) [PMID 34079125]; GTF3C4 (IntAct/BioGRID) [PMID 27173435]; H1-10 (IntAct/BioGRID) [PMID 30021884]; H3C1 (BioGRID) [PMID 34079125]; H3C10 (BioGRID) [PMID 34079125]; H3C11 (BioGRID) [PMID 34079125]; H3C12 (BioGRID) [PMID 34079125]; H3C2 (BioGRID) [PMID 34079125]; H3C3 (BioGRID) [PMID 34079125]; H3C4 (BioGRID) [PMID 34079125]; H3C6 (BioGRID) [PMID 34079125]; H3C7 (BioGRID) [PMID 34079125]; H3C8 (BioGRID) [PMID 34079125].
ANK3 interacts with HIF1AN (IntAct/BioGRID) [PMID 26972000, 28514442, 33961781]; HMGN1 (IntAct/BioGRID) [PMID 30021884]; HNRNPL (BioGRID) [PMID 28611215]; HOOK1 (HPRD) [PMID 15823567]; IMMP1L (IntAct/BioGRID) [PMID 31617661]; IVNS1ABP (IntAct/BioGRID) [PMID 27173435]; KCNC1 (BioGRID/HPRD) [PMID 12805291]; KCNK3 (IntAct) [PMID 36012204]; KIAA1217 (BioGRID) [PMID 34079125]; KIF11 (IntAct/BioGRID) [PMID 26496610]; KRAS (BioGRID) [PMID 34079125]; LCK (BioGRID) [PMID 34079125]; LILRA6 (BioGRID) [PMID 28514442, 33961781]; LILRB3 (IntAct/BioGRID) [PMID 28514442, 33961781]; LRCH3 (BioGRID) [PMID 34079125]; LYN (BioGRID) [PMID 34079125]; LZTS2 (BioGRID) [PMID 34079125]; MAP1LC3A (BioGRID) [PMID 29867141]; MAP1LC3B (BioGRID) [PMID 29867141]; MAP1LC3C (BioGRID) [PMID 29867141]; MAPK6 (IntAct/BioGRID) [PMID 20936779]; MAPK8IP1 (IntAct/BioGRID) [PMID 28514442, 33961781]; MAPK8IP2 (BioGRID) [PMID 33961781]; MAPT (IntAct) [PMID 35063084]; MARCKS (BioGRID) [PMID 34079125].
ANK3 interacts with MCM2 (IntAct/BioGRID) [PMID 25963833, 27173435]; MCM4 (IntAct/BioGRID) [PMID 27173435]; MCM6 (IntAct/BioGRID) [PMID 27173435]; MICAL3 (IntAct/BioGRID) [PMID 27528609, 34079125]; NAA35 (BioGRID) [PMID 34079125]; NAB2 (IntAct/BioGRID) [PMID 32296183]; NDEL1 (IntAct) [PMID 31413325]; NEDD4 (IntAct/BioGRID) [PMID 35044719]; NEXN (IntAct/BioGRID) [PMID 28514442, 33961781]; NTRK3 (IntAct/BioGRID) [PMID 35384245]; OCLN (BioGRID) [PMID 34079125]; OTUD7A (BioGRID) [PMID 36604605]; PALM2AKAP2 (IntAct/BioGRID) [PMID 26186194, 28514442, 33961781, 34079125]; PCM1 (BioGRID) [PMID 32062451]; PCNA (IntAct/BioGRID) [PMID 26496610]; PDGFRA (IntAct/BioGRID) [PMID 35384245]; PEAK1 (BioGRID) [PMID 34079125]; PER2 (IntAct) [PMID 26496610]; PHAF1 (IntAct/BioGRID) [PMID 26186194, 28514442, 33961781]; PICALM (IntAct) [PMID 31413325]; PIK3R1 (HPRD) [PMID 16377635]; PLEC (IntAct/BioGRID) [PMID 21223964]; PLK1 (BioGRID) [PMID 25659891]; PPFIBP1 (BioGRID) [PMID 34079125]; PPP1R12B (BioGRID) [PMID 33961781].
ANK3 interacts with PQBP1 (BioGRID) [PMID 33961781]; PRKN (BioGRID) [PMID 35256949]; PROSER2 (IntAct/BioGRID) [PMID 28514442, 33961781]; PTPRA (BioGRID) [PMID 32062451]; PWP1 (IntAct/BioGRID) [PMID 28514442, 33961781]; RAB35 (BioGRID) [PMID 34079125]; RAC1 (BioGRID) [PMID 31871319]; RAPGEF5 (IntAct/BioGRID) [PMID 28514442, 33961781]; RET (BioGRID) [PMID 32062451]; RHOA (BioGRID) [PMID 31871319]; RHOB (BioGRID) [PMID 34079125]; RHOD (BioGRID) [PMID 31871319]; RHOF (BioGRID) [PMID 31871319]; RHOG (BioGRID) [PMID 31871319]; RHOU (BioGRID) [PMID 31871319]; RIPK4 (IntAct) [PMID 35914814]; RND3 (BioGRID) [PMID 31871319]; RNF2 (BioGRID) [PMID 24457600]; RNF43 (BioGRID) [PMID 34702444]; RYK (BioGRID) [PMID 33961781]; SCN1B (BioGRID/HPRD) [PMID 11997395, 14761957]; SCN2A (HPRD) [PMID 12036953]; SCN5A (IntAct/DIP) [PMID 19805355]; SCNN1B (HPRD) [PMID 11997395]; SIRT2 (BioGRID) [PMID 34079125].
ANK3 interacts with SLC25A13 (BioGRID) [PMID 34079125]; SMAD2 (BIND/IntAct/BioGRID/HPRD) [PMID 15231748, 20195357]; SMAD3 (BIND/IntAct/BioGRID/HPRD) [PMID 15231748]; SMARCAD1 (BioGRID) [PMID 34079125]; SPAG9 (IntAct/BioGRID) [PMID 27173435]; SPTAN1 (BioGRID) [PMID 34079125]; SPTBN1 (BioGRID) [PMID 34079125]; SPTBN2 (BioGRID) [PMID 34079125]; SPTBN4 (BioGRID/HPRD) [PMID 11807096]; SRPK2 (BioGRID) [PMID 26167880]; STX4 (BioGRID) [PMID 34079125]; STX6 (BioGRID) [PMID 34079125]; STX7 (BioGRID) [PMID 34079125]; TIAM1 (BioGRID) [PMID 10893266]; TLE3 (BioGRID) [PMID 37689310]; TMEM17 (IntAct/BioGRID) [PMID 26638075]; TNIK (IntAct) [PMID 31413325]; TP53 (IntAct/BioGRID) [PMID 34591612]; TRIM67 (BioGRID) [PMID 36215168]; TTBK1 (BioGRID) [PMID 33961781]; TTLL4 (BioGRID) [PMID 33961781]; UQCRC2 (BioGRID) [PMID 34079125]; USP15 (IntAct/BioGRID) [PMID 27173435]; USP9X (BioGRID) [PMID 32460012]; UTRN (BioGRID) [PMID 34079125].
ANK3 interacts with UXS1 (IntAct/BioGRID) [PMID 28514442, 33961781]; VPS33B (BioGRID) [PMID 29778605]; YAP1 (IntAct/BioGRID) [PMID 35044719]; ZFPL1 (BioGRID) [PMID 34079125]; ZRANB1 (BioGRID) [PMID 35944360].
ANK3 is in a complex with RHBG (CORUM) [PMID 25616663]; SLC4A1 (CORUM) [PMID 25616663].